Gene list: NARINGENIN
Species: Homo sapiens
Database: Harmonizome dataset DGIdb Drug Targets 2026
Description: A trihydroxyflavanone that is flavanone substituted by hydroxy groups at positions 5, 6 and 4'. (Chemical Entities of Biological Interest Ontology, CHEBI_50202)
Link: https://dgidb.org/results?searchType=drug&searchTerms=NARINGENIN
Set type: drug
Association: protein-drug associations by data aggregation and curation
Measurement: association by data aggregation

Genes (9):
GLO1 TAS2R39 TRPM3 CYP1B1 CYP19A1 ESR2 CYP2C19 CYP1A2 CYP3A4
